# hsa-miR-4684-5p

Organism: Homo sapiens
Source: Harmonizome dataset TargetScan Predicted Conserved microRNA Targets
Set type: microRNA
Association: target gene-microRNA associations predicted using conserved miRNA seed sequences
Measurement: association by computational motif search

Genes (216):
PTPN11, SOST, HSPD1, TRIB1, RAB11B, ANP32E, MYOZ2, AMMECR1L, ATXN7L1, ADGRG1, CPSF7, MIS12, KLHL5, SBSPON, JADE2, ATP2A3, HMGB2, NYNRIN, COX15, HS3ST3A1, KLHL24, CDK12, JCHAIN, ZNF629, FNDC5,
NTNG2, CDH1, SDR39U1, PDE6A, ACTN2, LMO4, GID8, USP27X, CREBL2, CHRDL1, SLC23A2, STXBP5L, MEOX2, JADE1, NAA25, TMTC2, SCOC, TXLNG, PLEKHG7, MTURN, RGS5, FUNDC2, GNA12, TAB3, EBF1,
SLC6A1, MDGA2, CNTNAP1, TMEM178B, CACNA1I, CASP10, BIRC5, USP47, ADAMTS19, MATR3, AKAP9, LSM14A, VEZF1, WIZ, DNM1L, CIPC, IGSF3, FOXN2, EP300, TSPOAP1, MNT, PHF21A, OSBP, NXT1, LRP8,
ZMYM2, PRDM16, ZBTB38, GLIS3, ZNF449, SHANK2, UBR7, SEMA4F, SYT1, TENM3, MAP7D3, NFYA, LRRC15, WDR26, KCNIP4, PPP6R3, RIOX2, ASH1L, CUL3, TOLLIP, LRCH4, MAP3K12, RBFOX1, REPIN1, ARL4C,
PAFAH1B1, SMAD5, CKB, EHD3, FEM1C, TMX1, RNF44, NOVA1, ERCC6L2, GRM5, PPFIA1, HERC3, YPEL2, FAM20B, IER5, CFAP97, NFASC, YPEL1, MLEC, STAT3, SHISA2, KNG1, CASZ1, PCGF3, S1PR3,
GNAI2, ADCYAP1, PABIR1, LFNG, PTP4A1, RBM12, SHISA9, SLC35F1, MXD1, NSD2, CHEK1, TSPAN2, MYBL1, ZEB1, CRTC2, N4BP2, PHF21B, DCX, CELF4, ZNF652, KLC2, HMBS, NLK, DCAF12, ZSWIM6,
SATB1, PKNOX1, GATAD2B, DNAJC16, DLG3, MAP1A, CBX7, CPSF2, NXPE3, PAPPA, PLEKHM3, NAA50, MTR, SMC1A, RNF2, RFT1, SYNPO2, ANK1, CPLX1, ZNF704, CREBBP, KLHL18, GDNF, STRN, TEAD1,
SEC62, HNRNPU, GXYLT1, RTN3, ESRRG, ADAP2, IFNAR1, RPGRIP1L, APBB2, NAV1, MATCAP1, SLC2A4, FOXN3, HES7, PIP4K2B, CCDC6, FRMPD4, SMAD4, OTUD7B, CFL2, SLC25A36, PPARGC1B, THRB, ACVR2B, FBXL20,
GNA13, ZNRF3, PHC3, MCTS1, USP46, IPCEF1, TMEM245, PCDH19, MIEF1, MMP16, RASSF8, ZKSCAN2, UCHL5, RASAL2, TANC2, AGPS

Link: http://www.targetscan.org/cgi-bin/targetscan/vert_70/targetscan.cgi?mirg=hsa-miR-4684-5p
